head cyst cell
Drosophila melanogaster, Alliance of Genome Resources curated wild-type expression

The member of a cyst cell pair that envelopes the head of a developing spermatid.

Identifier: FBbt:00057009
Parent terms: is a spermatid cyst cell

Genes expressed here (1):
- Vrp1 (Verprolin 1): (spermatogenesis, immunohistochemistry) PMID:21652648; (adult stage, immunohistochemistry) PMID:21652648
